Organism: Homo sapiens
Source: Harmonizome dataset GO Biological Process Annotations
Set type: biological process
Association: gene-biological process associations from curated gene annotations
Measurement: association by literature curation

Genes (40):
- TLR9 (toll like receptor 9)
- HMOX1 (heme oxygenase 1)
- ADAM17 (ADAM metallopeptidase domain 17)
- ADORA2B (adenosine A2b receptor)
- CHIA (chitinase acidic)
- MAVS (mitochondrial antiviral signaling protein)
- TLR2 (toll like receptor 2)
- DDX3X (DEAD-box helicase 3 X-linked)
- FFAR2 (free fatty acid receptor 2)
- IL4 (interleukin 4)
- ADCYAP1 (adenylate cyclase activating polypeptide 1)
- TWIST1 (twist family bHLH transcription factor 1)
- LBP (lipopolysaccharide binding protein)
- PYCARD (PYD and CARD domain containing)
- IL4R (interleukin 4 receptor)
- CD74 (CD74 molecule)
- TIRAP (TIR domain containing adaptor protein)
- FFAR3 (free fatty acid receptor 3)
- ALOX15B (arachidonate 15-lipoxygenase type B)
- IL33 (interleukin 33)
- MAPK9 (mitogen-activated protein kinase 9)
- TLR3 (toll like receptor 3)
- ADIPOQ (adiponectin, C1Q and collagen domain containing)
- EIF2AK2 (eukaryotic translation initiation factor 2 alpha kinase 2)
- AZU1 (azurocidin 1)
- MIF (macrophage migration inhibitory factor)
- IL6R (interleukin 6 receptor)
- TICAM1 (TIR domain containing adaptor molecule 1)
- IL33R (interleukin 33 receptor)
- RIPK2 (receptor interacting serine/threonine kinase 2)
- IL1B (interleukin 1 beta)
- IL6 (interleukin 6)
- WNT5A (Wnt family member 5A)
- IFNG (interferon gamma)
- TLR7 (toll like receptor 7)
- C5 (complement C5)
- TLR4 (toll like receptor 4)
- TNF (tumor necrosis factor)
- CSF1R (colony stimulating factor 1 receptor)
- HIF1A (hypoxia inducible factor 1 subunit alpha)

Gene set: positive regulation of chemokine production
Any process that activates or increases the frequency, rate, or extent of chemokine production. (Gene Ontology, GO_0032722)
Link: http://amigo.geneontology.org/amigo/term/GO:0032722
